Set: muscle myosin complex
Species: Homo sapiens
Database: Harmonizome dataset GO Cellular Component Annotations 2025
Description: A filament of myosin found in a muscle cell of any type. (Gene Ontology, GO_0005859)
Link: http://amigo.geneontology.org/amigo/term/GO:0005859
Set type: cellular component
Association: gene-cellular component associations from curated gene annotations
Measurement: association by literature curation

Genes (15):
MYH11, MYH3, MYH6, MYH7, MYL3, MYH1, MYH13, MYH2, MYL6B, MYH8, MYL11, MYL5, MYL9, MYH4, MYL1
